Organism: Homo sapiens
Source: DGIdb

Targets (8):
- DRD3 (dopamine receptor D3): PharmGKB
- ANKS1B (ankyrin repeat and sterile alpha motif domain containing 1B): PharmGKB
- BDNF-AS (BDNF antisense RNA): PharmGKB
- GAL (galanin and GMAP prepropeptide): PharmGKB
- CSNK1E (casein kinase 1 epsilon): PharmGKB
- ALDH2 (aldehyde dehydrogenase 2 family member): PharmGKB
- COMT (catechol-O-methyltransferase): PharmGKB
- CES1 (carboxylesterase 1): PharmGKB

Compound: HEROIN
